Organism: Homo sapiens
Source: Probes & Drugs

Targets (11):
- HDAC10 (histone deacetylase 10): biochemical pActivity 6.17
- HDAC4 (histone deacetylase 4): biochemical pActivity 5.92
- HDAC2 (histone deacetylase 2): biochemical pActivity 5.8
- HDAC3 (histone deacetylase 3): biochemical pActivity 6.75
- HDAC6 (histone deacetylase 6): biochemical pActivity 8.0
- HDAC9 (histone deacetylase 9): biochemical pActivity 6.16
- HDAC1 (histone deacetylase 1): biochemical pActivity 6.25
- HDAC5 (histone deacetylase 5): biochemical pActivity 6.06
- HDAC7 (histone deacetylase 7): biochemical pActivity 6.13
- HDAC8 (histone deacetylase 8): biochemical pActivity 5.96
- HDAC11 (histone deacetylase 11): biochemical pActivity 6.25

Compound: PD083048
